Organism: Homo sapiens
Source: DisGeNET, all sources
Class: Neoplastic Process

Score 0.3 or more (21):
- BCL2 (BCL2 apoptosis regulator)
- BCL6 (BCL6 transcription repressor)
- BHMT (betaine--homocysteine S-methyltransferase)
- CASP10 (caspase 10)
- CBS (cystathionine beta-synthase)
- CSF2 (colony stimulating factor 2)
- CSF3 (colony stimulating factor 3)
- CYP2E1 (cytochrome P450 family 2 subfamily E member 1)
- EPHX1 (epoxide hydrolase 1)
- FPGS (folylpolyglutamate synthase)
- HLA-DRB1 (major histocompatibility complex, class II, DR beta 1)
- IFNA2 (interferon alpha 2)
- MTHFR (methylenetetrahydrofolate reductase)
- PRF1 (perforin 1)
- SHMT1 (serine hydroxymethyltransferase 1)
- TFRC (transferrin receptor)
- TYMS (thymidylate synthetase)
- RAD54L (RAD54 like)
- BCL10 (BCL10 immune signaling adaptor)
- CHEK2 (checkpoint kinase 2)
- RAD54B (RAD54 homolog B)

Disease: Lymphoma, Mixed-Cell
UMLS: C0024304
